GO term: negative regulation of intracellular transport of viral material
Species: Mus musculus
Database: Gene Ontology annotations
Description: Any process that stops, prevents or reduces the frequency, rate or extent of intracellular transport of viral material.
Identifier: GO:1901253
Synonyms: down regulation of egress of virus within host cell; down regulation of movement of virus within host cell; down regulation of viral egress; down-regulation of egress of virus within host cell; down-regulation of movement of virus within host cell; down-regulation of viral egress
Parent terms: is a regulation of intracellular transport of viral material; is a negative regulation of viral life cycle
Regulates: negatively regulates intracellular transport of virus
Aspect: biological process
Evidence codes: IDA direct assay; IMP mutant phenotype; ISO sequence orthology

Genes annotated directly (2):
- Bst2 (bone marrow stromal cell antigen 2): involved in, IDA PMID:20686043; IMP PMID:21919738; IMP PMID:22284121; ISO
- Trim15 (tripartite motif-containing 15): involved in, ISO
